GO Biological Process Annotations 2015
Organism: Homo sapiens
Source: Harmonizome

## actin modification
Covalent modification of an actin molecule. (Gene Ontology, GO_0030047)
Genes: TRIOBP

## post-embryonic body morphogenesis
The process in which the anatomical structures of the post-embryonic soma are generated and organized. (Gene Ontology, GO_0040032)
Genes: GNAS

## tubulin complex assembly
The aggregation and bonding together of alpha- and beta-tubulin to form a tubulin heterodimer. (Gene Ontology, GO_0007021)
Genes: ARL2, CRYAB, TBCA, TCP1

## neurohypophysis development
The progression of the neurohypophysis over time from its initial formation until its mature state. The neurohypophysis is the part of the pituitary gland that secretes hormones involved in blood pressure regulation. (Gene Ontology, GO_0021985)
Genes: OTP, POU3F2

## d-serine metabolic process
The chemical reactions and pathways involving D-serine, the D-enantiomer of serine, i.e. (2R)-2-amino-3-hydroxypropanoic acid. (Gene Ontology, GO_0070178)
Genes: DAO, SRR

## diphosphoinositol polyphosphate metabolic process
The chemical reactions and pathways involving a diphosphoinositol polyphosphate, 1,2,3,4,5,6-cyclohexanehexol with one or more diphosphate groups and multiple monophosphate groups attached. (Gene Ontology, GO_0071543)
Genes: NUDT3

## trichloroethylene metabolic process
The chemical reactions and pathways involving trichloroethylene, a toxic, colorless, photoreactive, chlorinated hydrocarbon liquid, commonly used as a metal degreaser and solvent. (Gene Ontology, GO_0018979)
Genes: CYP2F1

## propionate metabolic process
The chemical reactions and pathways involving propionate, the anion derived from propionic (propanoic) acid, a carboxylic acid important in the energy metabolism of ruminants. (Gene Ontology, GO_0019541)
Genes: ACSS1, ACSS2, ACOD1

## mesoderm structural organization
The process that contributes to the act of creating the structural organization of the mesoderm. This process pertains to the physical shaping of a rudimentary structure. (Gene Ontology, GO_0048338)
Genes: BMPR1A

## metanephric interstitial fibroblast development
The process whose specific outcome is the progression of a metanephric interstitial fibroblast over time, from its formation to the mature structure. (Gene Ontology, GO_0072259)
Genes: OSR1

## negative regulation of lactation
Any process that stops, prevents or reduces the frequency, rate or extent of lactation. (Gene Ontology, GO_1903488)
Genes: CSN2

## trochlear nerve development
The process whose specific outcome is the progression of the trochlear nerve over time, from its formation to the mature structure. The trochlear nerve is a motor nerve and is the only cranial nerve to exit the brain dorsally. The trochlear nerve innervates the superior oblique muscle. (Gene Ontology, GO_0021558)
Genes: HES1, HES3

## rhombomere 2 development
The process whose specific outcome is the progression of rhombomere 2 over time, from its formation to the mature structure. Rhombomeres are transverse segments of the developing rhombencephalon. Rhombomeres are lineage restricted, express different genes from one another, and adopt different developmental fates. Rhombomeres are numbered in anterior to posterior order. (Gene Ontology, GO_0021568)
Genes: GBX2, HOXA2

## crd-mediated mrna stabilization
An mRNA stabilization process in which one or more RNA-binding proteins associate with a sequence in the open reading frame called the coding region instability determinant (CRD). (Gene Ontology, GO_0070934)
Genes: DHX9, HNRNPU, IGF2BP1, SYNCRIP, YBX1

## intermediate mesoderm development
The process whose specific outcome is the progression of the intermediate mesoderm over time, from its formation to the mature structure. The intermediate mesoderm is located between the lateral mesoderm and the paraxial mesoderm. It develops into the kidney and gonads. (Gene Ontology, GO_0048389)
Genes: OSR1

## nuclear matrix organization
A process that is carried out at the cellular level which results in the assembly, arrangement of constituent parts, or disassembly of the nuclear matrix, the dense fibrillar network lying on the inner side of the nuclear membrane. (Gene Ontology, GO_0043578)
Genes: SUN1, SUN2, SYNE1, TPR

## regulation of endothelial cell development
Any process that modulates the frequency, rate or extent of endothelial cell development. (Gene Ontology, GO_1901550)
Genes: S1PR2, S1PR3

## stilbene metabolic process
The chemical reactions and pathways involving stilbenes, a class of polyketides formed from a molecule of cinnamic acid and three molecules of malonyl-CoA. (Gene Ontology, GO_0009810)
Genes: EPHX2

## fructoselysine metabolic process
The chemical reactions and pathways involving fructoselysine, a fructose molecule containing a lysine group in place of a hydroxyl group. (Gene Ontology, GO_0030393)
Genes: FN3K

## negative regulation of metanephric glomerulus development
Any process that decreases the rate, frequency or extent of metanephric glomerulus development, the progression of the metanephric glomerulus over time from its initial formation until its mature state. The metanephric glomerulus is a capillary tuft surrounded by Bowman's capsule in nephrons of the vertebrate kidney, or metanephros. (Gene Ontology, GO_0072299)
Genes: WT1

## olfactory bulb interneuron differentiation
The process in which a neuroblast acquires specialized features of an interneuron residing in the olfactory bulb. (Gene Ontology, GO_0021889)
Genes: DICER1, ERBB4, GSX2, SALL1, UNCX

## regulation of synaptic activity
Any process that modulates the frequency, rate or extent of synaptic activity, the controlled release of neurotransmitters into the synaptic cleft and their subsequent detection by a postsynaptic cell. (Gene Ontology, GO_0060025)
Genes: MEF2C

## gall bladder development
The progression of the gall bladder over time, from its initial formation to the mature structure. The gall bladder is a cavitated organ that stores bile. (Gene Ontology, GO_0061010)
Genes: HHEX, NIPBL, SOX17

## rhombomere 4 development
The process whose specific outcome is the progression of rhombomere 4 over time, from its formation to the mature structure. Rhombomeres are transverse segments of the developing rhombencephalon. Rhombomeres are lineage restricted, express different genes from one another, and adopt different developmental fates. Rhombomeres are numbered in anterior to posterior order. (Gene Ontology, GO_0021570)
Genes: HOXA1, HOXB1, HOXB2

## regulation of exocyst localization
Any process that modulates the localization of exocysts. An exocyst is a protein complex peripherally associated with the plasma membrane that determines where vesicles dock and fuse. (Gene Ontology, GO_0060178)
Genes: RALB, RALGAPB

## rhombomere 6 development
The process whose specific outcome is the progression of rhombomere 6 over time, from its formation to the mature structure. Rhombomeres are transverse segments of the developing rhombencephalon. Rhombomeres are lineage restricted, express different genes from one another, and adopt different developmental fates. Rhombomeres are numbered in anterior to posterior order. (Gene Ontology, GO_0021572)
Genes: MAFB

## dna replication, okazaki fragment processing
The DNA metabolic process, occurring during lagging strand synthesis, by which RNA primers are removed from Okazaki fragments, the resulting gaps filled by DNA polymerization, and the ends ligated to form a continuous strand. (Gene Ontology, GO_0033567)
Genes: DNA2, LIG1

## trehalose metabolic process
The chemical reactions and pathways involving trehalose, a disaccharide isomeric with sucrose and obtained from certain lichens and fungi. (Gene Ontology, GO_0005991)
Genes: TREH

## respiratory chain complex iii assembly
The aggregation, arrangement and bonding together of a set of components to form the cytochrome bc(1) complex, a transmembrane lipoprotein complex that it catalyzes the reduction of cytochrome c by accepting reducing equivalents from Coenzyme Q, by the aggregation, arrangement and bonding together of its constituents. (Gene Ontology, GO_0017062)
Genes: BCS1L, SLC25A33, TTC19, UQCC1, UQCC2

## protein-carbohydrate complex subunit organization
Any process in which macromolecules aggregate, disaggregate, or are modified, resulting in the formation, disassembly, or alteration of a protein-carbohydrate complex. (Gene Ontology, GO_0071823)
Genes: HLA-DRA, HLA-DRB1

